microRNA set: 3'(2'),5'-bisphosphate nucleotidase activity (GO:0008441)
Species: Mus musculus
Database: miEAA, GO Annotations indirect mature

microRNAs (21):
mmu-miR-694, mmu-miR-298-5p, mmu-miR-763, mmu-miR-3089-5p, mmu-miR-804, mmu-miR-669e-5p, mmu-miR-546, mmu-miR-431-5p, mmu-miR-24-3p, mmu-miR-759, mmu-miR-665-3p, mmu-miR-339-5p, mmu-miR-5135, mmu-miR-1199-5p, mmu-miR-876-5p, mmu-miR-10a-5p, mmu-miR-706, mmu-miR-10b-5p, mmu-miR-709, mmu-miR-3082-5p, mmu-miR-1195
